Organism: Rattus norvegicus
Source: Rat Genome Database Pathway Ontology annotations
Evidence codes: ISO sequence orthology

Genes annotated directly: ISO from SMPDB (37):
Nt5c2, Nudt2, Pde4d, Gmpr, Guk1, Pnp, Atic, Gucy1a2, Txn1, Ak1, Entpd8, Entpd5, Adcy10, Gda, Adsl, Gart, Nme6, Atad1, Gucy1b1, Ampd1, Xdh, Hprt1, Nudt5, Gmps, Ada,
Itpa, Rrm1, Pde10a, Ppat, Aprt, Pfas, Prps1l1, Dguok, Adss2, Impdh1, Rrm2, Paics

Pathway: purine nucleoside phosphorylase deficiency pathway
A rather rare autosomal recessive immunodeficiency resulting from decreased T-cell function. Disruption of purine nucleoside phosphorylase results in an altered purine salvage pathway.
Identifier: PW:0001777
Synonyms: deficiency of inosine phosphorylase pathway; PNP deficiency pathway
Parent terms: is a inborn error of purine-pyrimidine metabolism pathway
